GO term: flotillin complex
Species: Sus scrofa
Database: Gene Ontology annotations
Description: A protein complex that contains flotillin-1 and flotillin-2, and may contain associated proteins. Flotillins associate into membrane microdomains resembling caveolae.
Identifier: GO:0016600
Parent terms: is a plasma membrane protein complex; part of caveola
Aspect: cellular component
Evidence codes: IBA biological aspect of ancestor; IEA electronic annotation

Genes annotated directly (2):
- FLOT2 (flotillin 2): part of, IBA; IEA
- FLOT1 (flotillin 1): part of, IBA; IEA

Genes annotated directly: part of, IEA (4):
CBL, CDH1, CTNNB1, SLC6A3
